Adrenal Cortical Adenoma
Homo sapiens, Enrichr library DisGeNET

Set type: genes associated with a disease
Resource: https://www.disgenet.org

Genes (91):
HTC2, HSD17B13, CYP11B2, SCARB1, NCAM1, GIP, HSD17B7, ENC1, KCTD11, WNT4, GSTA1, AGT, ESR2, AGTR1, UTS2, ACADVL, G6PD, PHYHIP, DHCR24, PRKACA, ESR1, NR3C1, STAR, ALOX15B, POR,
GH1, CYP11A1, RPS6KB1, PRKAR1A, EGFR, KCNJ5, MC2R, MIR483, ACACA, MALAT1, MTOR, CYB5A, NR5A1, CYP2B6, GAS5, CYP17A1, PDE11A, AVP, SYP, BMS1, CDKN1B, RALBP1, HSD17B1, NR2F1, AKR1C3,
PDE2A, DCUN1D1, H19, GATA6, RASSF1, PRKACB, GAPDH, TP53, CDKN1C, SULT2A1, ABLIM1, MIR675, MIR335, REN, PROKR2, IGF2, EIF4EBP1, CTNNB1, USP8, HRAS, ADM, PGR, ATM, ATP2B3, PROK1,
CDKN1A, CYP4F3, HSD3B2, CDKN2B, MEN1, CDKN2C, ACKR5, AXIN2, CCNB1, HCRT, CHGA, GIPR, CYP19A1, POMC, CYP21A2, ATP1A1
